Organism: Xenopus laevis
Source: Alliance of Genome Resources disease annotations
Evidence codes: IEA electronic annotation

Associated genes (2):
- gfm1.L (G elongation factor, mitochondrial 1 L homeolog): implicated via orthology, IEA based on GFM1 (Hsa)
- gfm1.S (G elongation factor, mitochondrial 1 S homeolog): implicated via orthology, IEA based on GFM1 (Hsa)

Disease: combined oxidative phosphorylation deficiency 1
A combined oxidative phosphorylation deficiency that has material basis in homozygous or compound heterozygous mutation in the GFM1 gene on chromosome 3q25.32.
Identifier: DOID:0111474
Synonyms: COXPD1; early fatal progressive hepatoencephalopathy; GFM1-RELATED CONDITION; hepatoencephalopathy due to combined oxidative phosphorylation defect type 1; hepatoencephalopathy due to COXPD1
Parent terms: is a autosomal recessive disease; is a combined oxidative phosphorylation deficiency; is a hepatic encephalopathy
